Organism: Mus musculus
Source: Gene Ontology annotations
Aspect: biological process
Evidence codes: IMP mutant phenotype

Genes annotated directly (1):
- Prox1 (prospero homeobox 1): involved in, IMP PMID:20808958

GO term: positive regulation of forebrain neuron differentiation
Any process that activates or increases the frequency, rate or extent of forebrain neuron differentiation.
Identifier: GO:2000979
Parent terms: is a positive regulation of neuron differentiation; is a regulation of forebrain neuron differentiation
Regulates: positively regulates forebrain neuron differentiation
